NFYA
Homo sapiens, Enrichr library Enrichr Submissions TF-Gene Coocurrence

Set type: genes that most often occur with a transcription factor in gene lists submitted by users
Resource: http://amp.pharm.mssm.edu/Enrichr

Genes (299):
ABCA1, ACTN1, ADNP, AGO2, AHNAK, AKAP12, AKT3, ARID1A, ARID5B, ARNT, ATF2, ATF3, ATP2A2, AURKB, BACH1, BAZ1A, BBX, BCL2, BCL2L11, BCL6, BCLAF1, BHLHE40, BPTF, BRCA1, BRD2,
BTG1, BTG2, CBFB, CBX5, CCN2, CCND1, CCND2, CCNG2, CD44, CDK6, CDKN1A, CEBPB, CEBPD, CELSR1, CEP170, CFLAR, CHD7, CHEK2, CITED2, CKS2, CLIC4, COLEC11, CREB1, CREBBP, CREM,
CTCF, CTDSP2, CTNNB1, DDIT4, DDOST, DDR2, DDX17, DDX21, DDX3X, DHX9, DLC1, DNMT1, DNPEP, DPYSL2, DPYSL3, DST, DUSP1, DUSP5, DUSP6, E2F1, E2F2, E2F3, EFNA2, EFNB2, EGFR,
EGR1, EGR2, EHD1, ELK4, ENAH, ENC1, EP300, EPRS1, ESR1, ETS1, ETS2, EZH2, FANCA, FAT1, FEM1C, FGFR1, FLNA, FLNB, FN1, FOS, FOSL2, FOXM1, FOXO3, FOXP1, FRYL,
FUBP1, FUS, GADD45B, GDF15, GLS, GPI, GSK3B, GTF2I, HBEGF, HES1, HHAT, HIF1A, HIVEP1, HIVEP2, HMGA1, HMGB1, HNRNPA2B1, HNRNPD, HNRNPH1, HNRNPU, HOOK1, HOOK2, HSP90AB1, HSPA5, HSPA8,
HSPH1, ID2, IGF1R, IL6ST, ILF3, INSIG1, IRF1, IRF2BP2, IRF7, IRS1, IRS2, ITGA6, IVNS1ABP, JAG1, JARID2, JUN, JUNB, JUND, KDM5B, KLF10, KLF13, KLF4, KLF6, KLF7, KMT2A,
LCOR, LDLR, LMNB1, LPP, LRIG1, MACF1, MAFF, MAP3K1, MAP4K4, MAPK1, MAPK14, MARCKS, MARCKSL1, MAT2A, MAX, MBNL1, MCL1, MDM2, MEF2A, MEF2C, MEF2D, MELTF, MRPS7, MRTFA, MSH6,
MTHFD2, MXD1, MXI1, MYB, MYC, MYH9, NCOA3, NCOR2, NDRG1, NF1, NFAT5, NFE2L2, NFIA, NFIB, NFIC, NFIL3, NFIX, NFKB1, NFYB, NIPBL, NPPC, NR2F2, NR3C1, NR4A1, NR4A2,
NR5A1, PDPK1, PFKFB3, PHLDA1, PIGU, PIK3R1, PITRM1, PKN1, PMEPA1, PML, POLR1B, POLR1G, POLR2A, POLR2D, PRKCSH, PRKDC, PRNP, PTBP1, PTEN, PTP4A1, PXDN, RAD21, RARA, RB1, RBM39,
RBPJ, REL, RELA, REST, RGS2, RHOB, RREB1, RUNX1, SERPINB8, SFPQ, SGK1, SH3PXD2A, SIN3A, SIRT1, SLC2A1, SMAD2, SMAD3, SMAD4, SMAD7, SMARCA2, SMARCA4, SMARCC1, SMC2, SMC4, SMIM29,
SOX4, SOX9, SP1, SP3, SPAG9, SRCAP, SREBF2, SRF, SRSF1, SRSF7, STAG2, STAT1, STAT3, STAT6, SYNCRIP, TBL1XR1, TCERG1, TCF12, TCF3, TCF4, TCF7L2, TEAD1, TFRC, TGIF1, THBS1,
TMPO, TOP1, TOP2A, TP53, TPM1, TRAF3, TXNIP, UBTF, VCAN, VEGFA, VIM, WNK1, WSB1, XBP1, YWHAZ, YY1, ZBTB7A, ZEB1, ZFHX3, ZFP36L1, ZFP36L2, ZMIZ1, ZMYND8, ZNF148
